Factor: UBP1 (upstream binding protein 1)
Species: Homo sapiens
Database: ChIP-Atlas target genes
Method: ChIP-seq peaks within 1 kb of the transcription start site, averaged over public experiments; at most 1,000 genes are listed

Genes ranked by mean peak score (1000):
NPAS4, IQSEC3, XKR7, MTRNR2L2, MTRNR2L8, HTR5A, GLRA1, CCDC59, CELSR3, ATP5MC2, RAB37, L1CAM, CLPB, LINGO1, CPLX2, DHX8, ACBD4, DDX18, SNAP25, BARHL1, IPO4, SF3A3, SLC39A3, FBXO34, SCAND1,
SCRT2, IRF9, NOL7, NPPB, RGPD2, RGPD1, LHFPL5, TMEM170A, EPHA10, NEURL2, CTSA, CWC25, PSMD3, MTERF1, CHGB, MAPK8IP2, RBM17, TPR, ODR4, CDK5RAP1, MTIF2, GDAP1L1, STX16, SSBP1, CCDC144A,
RBIS, SNRPB2, MFF, AARS2, RHOF, IFT38, VTA1, TIGD1, NMBR, EIF4E2, STAT3, SRRM3, KATNA1, DEF6, NUF2, NAA20, KANSL3, MED23, HEATR5A, AHCY, RPL26, GTF3C3, FITM2, SST, SF3B6,
MED4, FAM228B, ZCCHC4, RABGGTA, G6PC3, PPARD, NTSR2, COX16, UCKL1, CRLS1, ANKRD36B, PEX3, ADAT2, PTPRN, NUP153, NRSN1, ATG16L1, RPS7, PLEKHM3, MMP24, CCDC92B, SCRT1, SEZ6, NOL11, ASNSD1,
ASDURF, NDUFS7, C19orf53, DYNLT2, ERMARD, CCDC150, MRPS23, AAR2, RPL27, NOL10, KCNK12, VGF, LRRC59, ZNF350, MRPL44, CHMP4B, POLR3E, NUP107, CCAR2, POLR2J3, TSPAN10, NPLOC4, HAAO, LDAH, H4C3,
CNEP1R1, USPL1, TMEM208, SNRPE, FBXL9P, HMGB1, MRPL38, FRA10AC1, FASTKD1, ASF1B, RBSN, RNF130, PDE4A, KCTD5, GINS1, FANCD2, COMMD1, CCT4, SCFD1, COMMD2, PRMT5, FAM227B, DTWD1, UNC80, WDR36,
ZNF843, NUS1, ANKS4B, ZER1, TMC7, SVOP, GSPT1, UBFD1, LRRC37A3, EARS2, WDR74, RPL38, SPAG16, C6orf89, TEFM, MRPL24, ACTR3, PSMF1, LAMP1, SLC7A6OS, RRP15, PRMT7, MARCHF7, CRBN, PRRG2,
NOSIP, ANK1, PDRG1, MOB4, AGK, STK4, KDM3A, POLR3F, DZANK1, NSFL1C, MRPS18C, KRR1, HPCA, HELQ, EFTUD2, DNAAF19, NRL, DCAF11, TBL3, RPS6KB2, IDH3B, TRMT6, MCM8, ZNF425, ZNF398,
SNX17, EIF2B4, TSEN54, NUP35, METTL9, CASKIN2, ZFP37, PIKFYVE, DHRS4L2, TTC5, RFX7, ZNF23, NFATC4, ANKRD36, TACO1, STOML2, POLR2C, OPA1, DPY19L4, AURKAIP1, HES3, ZNF484, TRMT61B, TOR1AIP1, SPATC1L,
NCBP3, MRPL3, PRPF6, COPS8, CCDC146, PET117, OGDHL, KAT14, DHRS4, ATRN, NPHP1, INTS12, GSTCD, DCP1A, VWC2L, TPH2, TOR2A, GRM1, VARS2, RBM28, PRICKLE4, FRS3, SNAPC5, PAFAH2, EXOSC6,
CCNL1, ABCA3, METTL5, MAPKAPK5, GORASP2, RAB5IF, CDIPT, THOC3, ARL6IP1, SRFBP1, TMT1B, GPRC5B, DCAF10, TMEM242, TMEM181, THTPA, ASXL2, PAPOLG, SEC14L1, KIZ, CLEC16A, CHMP7, ZNF337, USP31, TNS1,
SCRIB, NFAT5, CCR7, TTC33, GTF2H2C_2, GTF2H2C, BAIAP2, ZBTB45, RABGEF1, GNAI2, CDC73, COXFA4L3, WDR70, ST3GAL2, PSMD6, PPIL3, NIF3L1, ERCC5, BRMS1L, RBBP9, NDUFAF1, HUS1, WDR24, TCEA2, HEMK2,
EIF2S2, BLOC1S5, SPC25, PTPN4, PSMA6, NOB1, CHD8, MCAT, KLHL20, CHRNB2, THOC5, PPP6R1, PABPN1, NME1-NME2, NME1, CHRM4, WDR35, UNC50, STX18, COA5, RANBP3, DNMT3A, CCNC, ABT1, TVP23B,
SNRPB, R3HCC1, POLR2J, LONP2, CNPPD1, CLUL1, ABCC11, TMEM186, PMM2, MNAT1, CCT8, C1QBP, TAP1, PSMB9, PPIP5K2, PPIL4, GIN1, EXOC2, DRAP1, C11orf68, WDR11, RWDD1, NOP9, DHRS1, ATP5MC3,
TOX4, RARS1, RAB2B, MDP1, IKZF3, FRG1, FAM53C, CDC25C, ZNF225, TDP2, TAF3, NDUFAF5, NCOA5, GOSR2, ESF1, API5, ACOT13, TMEM101, TAMM41, RPS3A, RETSAT, ATAD2B, AP5S1, TIMM13, PDS5A,
METTL3, C18orf21, SLC25A19, NOC3L, NDUFAB1, HS3ST2, DDX47, TRIP4, SEC23B, RDH14, MRPL27, EME1, TMEM222, TBC1D19, SLC45A4, RPL26L1, NHLRC1, MRPL45, STMN3, NDUFA10, ZGPAT, SECISBP2L, RIC8B, MBIP, GTF2H4,
GFM1, EIF3F, CATSPERG, ARFRP1, AP3S2, ZNF26, XRN2, STAT1, RTF2, PAK1IP1, C6orf52, UQCC4, BIRC5, HEXA, GTF2H2, GEMIN2, FDXACB1, EIF3G, CAB39, CFAP68, ZNF721, RPS15A, PIGG, PDE1C, NCSTN,
EDEM2, CSTF1, COPA, AURKA, UBQLN4, TOP3B, TIMM22, LAMTOR2, H4C15, H4C14, ERLEC1, COG2, ASB3, AFF1, PSMD12, NECAP2, NCOA3, COASY, ACAD9, TM9SF4, SLX9, CXXC1, CFAP20, ZNF554, ZC3H6,
USP30, COMMD4, UCHL5, UBL7, TMEM230, RO60, RANBP2, EID2B, BCKDK, TBP, PSMB1, NABP1, MFAP3, IMPDH2, FAN1, FAM114A2, EIF4A3, TUFM, TINF2, SLC25A4, SH2B1, MYH7B, GSS, DHDDS, WASHC2C,
TTLL4, SH3GL1, PNPT1, LONP1, GOT2, EXD2, EVI5, E2F6, COPS7B, CELF1, CATSPERD, PPIH, MDN1, INO80B, C2CD5, SCNM1, RBM45, LYSMD1, LOC112694756, ZNF529, TTI1, RTTN, RPRD1B, P4HA1, NUDT13,
NOP14, GRK4, AP1G2, ANKRD46, ATP7B, ALG11, YARS1, SPOP, SNRNP200, SF3B5, S100PBP, RPL24, RBBP5, KIF15, KIAA1143, KAT5, GPCPD1, DPH1, CFAP54, SCNN1G, PSMG4, OVCA2, MRPS10, ALG10, ZNF205,
TSFM, SLC9A8, RPS6, NTAN1, MANBAL, DTD2, CPPED1, C16orf46, ALG10B, ZC3H15, SLX1B, SLX1A, RUSF1, MRPL40, HIRA, FAM177A1, FAM149B1, ECD, BOLA2B, BOLA2-SMG1P6, BOLA2, SMIM8, SLC30A6, RPS13, EAPP,
DDX1, CCDC50, AGMAT, TSC2, SLC44A1, SCAMP5, RHOT2, NTHL1, NDUFB7, H4C12, FBXO33, DDX19B, BMS1, SLC35E2A, RPTOR, RPS20, PRORP, PPP2R3C, PARG, BIRC6, ZNF165, UTP3, SUPT5H, RPL29, RABL2B,
PRPF38A, ORC1, MIEN1, MATCAP2, HBS1L, GRM2, GALK2, EPB41L4B, COPS2, UBE2F, TXNIP, NEDD8-MDP1, NEDD8, HECTD1, GMPR2, FZD5, CRNKL1, CFAP61, ABHD12, WDR75, WASHC2A, TRPC4AP, TOMM22, SMN2, SMN1,
SMG8, SLC35H1, SLC25A21, POLQ, PMS2, MRPS15, MIA2, IFRD2, EIF1AD, DCTN1, CCDC83, BANF1, AIMP2, ABCC6, TSNAX, SURF6, SDR39U1, RPS8, PKN2, PCNA, PCBP2, MTLN, MRPL53, CUL9, CDS2,
ZSCAN22, UBXN6, SCAP, PSMD9, PSMD7, NOXA1, NFE2L2, MAP4K5, HPD, ATL1, UBA52, NMS, EIF1B, CCDC88A, ZNG1B, ASB6, AQR, AP3B1, ZNF397, SLC35B1, RSRC1, PIK3R3, KAT7, EIF2AK1, CREBL2,
BRAP, ACAD10, ZNF846, TMEM14B, STAM2, SNRPF, SLC35F5, RRN3, RAB8A, PRDX1, PCM1, NET1, NCEH1, SACK1D, DGAT1, CDH24, C4B_2, C4B, ZNF133, SRSF11, SPEF2, SPATA6L, SKA3, RBL1, PLPP6,
MRPL57, LRRC40, FAF2, CTNNBL1, ANKRD36C, ANKAR, THADA, ORMDL3, FAM8A1, DHX16, CUEDC2, CALR3, C19orf44, BECN1, ZFYVE1, VARS1, TIMMDC1, RPL31, RLF, MAPK14, HINT3, CASP8, ZNF354A, UBOX5, TTI2,
SIRT4, ROMO1, PRKRA, PJVK, NOC4L, NFS1, KLHDC4, ING5, IMPA1, FKBP1A, FASTKD5, EXOSC9, DDX51, CYB5R4, CCDC57, CAMLG, AKAP11, UGGT1, LSM5, KIFC1, TNFRSF21, RPIA, PPP1R11, PPM1D, MRPL19,
GMCL1, TSLIG3B, E2F4, DBF4B, TRAPPC6B, SNRPD1, SLC24A1, SECISBP2, RFC1, NME6, LOC389831, INTS14, ENDOV, ZMPSTE24, SPNS1, HM13, TSLIG3A, DNAJC6, CBX1, BFAR, ATP5F1E, THUMPD1, SMPD3, MRPL58, KDM8,
IFT172, CBFA2T2, ZNF335, UBR2, TBPL1, TAF2, PRR14, NUP205, MEMO1, MAP1LC3B, FBXO31, DMAP1, CDK11A, ATR, AP2M1, ZNF343, TPRKB, RMND1, PARP2, NUFIP2, MITD1, FBXW2, CEP120, ATIC, DCPH1,
ZNF2, TXNDC9, SYS1, PRDM4, NAPB, FMNL3, FDXR, FANCI, FAM3C, EIF5B, DDX41, CDIP1, TK1, SSNA1, SCO1, RRP9, PRKN, PIP4P1, PARP3, PACRG, GCLC, G2E3, EXOSC3, DUS4L-BCAP29, DUS4L,
COG5, COA1, CAAP1, ANKRD53, ANAPC2, AGPS, ADPRM, ABHD16A, ZNF527, YWHAB, USP40, PKP4, LRRC47, HNRNPA1L2, GTF2F2, DNAJC27, ZNG1A, APMAP, ZNF25, ZBTB4, YKT6, TUT1, TRIM74, SYMPK, SMG5,
POLR3B, POLR2A, PIGBOS1, PIGB, NGEF, NUCLEOLIN, MED9, LPIN3, INO80C, GGH, FOXA3, DSN1, CLP1, BPTF, ZNF417, TMSB10, PYGB, PLS1, NCOA7, HS1BP3, HMGN4, FBXL19, EIF3H, ALG1, VPS13D,
VDAC2, TSSC4, TMEM115, TFRC, TATDN3, SF3B4, RRP1, RNASEH1, RGPD8, RGPD5, POLE3, NSL1, KCTD13, DYNC1I2, C9orf43, ANGEL1, ZNF268, TMTC2, TBCCD1, SMARCD2, SART1, RAD50, PRND, NAT10, MTMR2,
ING4, HEXD, GTF2H3, EIF2B1, ATAD5, ADPGK, TRMU, TRIM27, NDUFA12, KIF16B, DCAF8, UQCC6, ZNF614, ZNF460, YAE1, TMA16, TAF1C, SLC38A7, RBM12, PCID2, PBK, NBPF1, MDM4, FIGLA, ELMOD2,
DNTTIP2, DNAJC19, CUL4A, CPNE1, COMMD9, CNPY3, CCP110, CCDC124, BNIP1, ASXL1, ZNF286A, YIPF2, TIMM29, FAM47E-STBD1, FAM47E, ZNF224, SYNRG, SIK2, MARCHF8, KCNH1, CLK1, WBP2, TTPAL, TTC13, TOR1A,
TAF1B, SMIM26, SGF29, RPL6, PTPN11, PFDN4, NAGK, MYCBP2, LARP1, GPN1, DNAJC24, DCDC1, COX7A2, CMTR2, CGRRF1, CCDC121, AHCYL2, VPS25, USP36, SLC36A1, SEC24A, PAQR7, OGFOD1, NUDT21, KNOP1,
GSTA4, FMNL2, FAM133B, DYNC2I1, DAD1, CITED2, TRMT2A, TMX3, RANBP1, PIGF, NSUN5, LSG1, LEMD2, KCNH6, ELP1, EIF3CL, EIF3C, EIF2B5, EEF2K, DSTYK, DNAJC14, CRIPT, CCDC102B, ABITRAM, ZSCAN31,
ZNF696, VPS72, VPS41, VAC14, TUBD1, TMTC3, THAP4, STX10, SNF8, SLC30A5, SEC31A, RPS6KB1, RAB7A, PTPN18, PRCC, POLE4, PACSIN2, MICU1, KCTD18, IER2, GBA1, DBI, CEP290, C2orf76, ATG4B
